# Kv4.2-KChIP2 channel complex

Organism: Mus musculus
Source: Gene Ontology annotations
Aspect: cellular component
Evidence codes: IEA electronic annotation; ISO sequence orthology

A voltage-gated potassium channel complex that contains the Kv channel interacting protein KChIP2 associated with the channel via interaction with the Kv alpha subunit 4.2.

Genes annotated directly (2):
- Kcnd2 (potassium voltage-gated channel, Shal-related family, member 2): part of, IEA; ISO
- Kcnip2 (Kv channel-interacting protein 2): part of, ISO

Identifier: GO:0071193
Parent terms: is a voltage-gated potassium channel complex
